# ZZZ3 (zinc finger ZZ-type containing 3)

Organism: Homo sapiens
Source: ChEA3 tissue library, fibroblast
Content: genes co-expressed with the factor in samples of this tissue

Co-expressed genes (300):
RP11-715F3.1, SEPTIN2P1, RP11-666A8.11, RP11-702C7.2, ZNF337, RPL37P4, RP11-263C16.2, HIPK4, CDK8, RHOQP3, MTND2P8, RPL35AP35, MTCO1P3, RPS26P43, CTC-498M16.3, NUB1, AC005336.5, RP13-279N23.2, FIZ1, BYSL, HMGB1P41, TATDN1, PTMAP1, RP11-497K15.1, RP11-490D19.8,
H3P36, OSER1, RP11-4M23.4, DTD2, SNRNP48, MTCYBP7, PSMC1P5, MTCO2P2, RP5-1099C19.2, MTCYBP16, MTCO1P14, MINDY2, LSM6P2, EEF1A1P20, POLRMTP1, MTCO1P18, RP11-410L14.1, ATP11C, RP11-563H6.1, RP5-1189B24.1, OTUD4P1, SLFN12, CTD-3066C23.1, NAPG, RHOQP2,
GOLGA6L1, CDKN2D, MPRIPP1, RPL5P32, RP1-206D15.5, ITGAE, RP11-334A14.2, AC012493.1, RPL5P11, RP11-420A21.1, RP11-81B10.2, CNOT2, PCDH8P1, RPL23P11, HMGB1P27, MT1B, MTCO3P27, RP11-255B23.1, RP11-200A13.2, RPL29P7, RP3-403A15.1, ELF5, COG2, PTMAP2, ZCCHC3,
EIF2A, RP11-218F4.2, RP11-809N8.5, TRIM23, RP11-352E6.2, AC016142.1, AC104981.1, AL133335.1, VDAC3P1, ID4, RP11-267J23.4, ZXDB, RPL12P17, SRBD1, CCDC13, EPOR, GDPD4, PMM2, CTD-2666L21.3, ARL8B, TMF1, RP11-359M6.2, PDCD6, C12orf71, AC079776.4,
AC013262.1, RP11-718B12.5, KPNA4, DNAH14, DLK2, RPL7AP8, RPS20P14, ANKRD40, MTND5P12, RP5-1174J21.1, DCD, AC087650.1, GADD45A, C3orf49, RP9, RP11-624L12.1, PIKFYVE, RP11-1113L8.6, LETM2, RP11-846F4.6, DKC1, FPR2, OCIAD1, AC006335.11, PLA2G15,
ASIC1, URB2, RP11-492D6.3, NPM1P40, USP34, MROH7-TTC4, CDC73, RP11-83J16.3, NBPF9, BDP1, RP11-459A10.1, AC073657.1, FMC1, APOBEC3D, RP11-444J21.2, CD96, MT1L, AC000041.8, MT1P3, PRKD1, MTATP8P2, AC055733.1, MPHOSPH8, RPL18AP15, MTND5P14,
RP11-34P1.2, RANBP9, ODAD3, SCOCP1, DOCK10, AC069542.1, TTF2, EFCAB13, RSPH10B, AC108059.2, RP11-578F21.1, RSPH10B2, SNRPEP7, LRRC10, HMGB1P46, CTC-287O8.1, TTC5, MYBBP1A, RP11-829H16.2, GNL2P1, AL354828.2, RP11-536P16.2, RPL12P44, COX20P2, FIP1L1,
RP11-7F17.1, NPM1P35, RP11-181C21.4, RP11-23J9.6, MICB, LRRC37A7P, CTD-2501B8.1, RP11-124L9.1, BTBD7, HMGN2P23, RP11-377K22.2, ZNF827, PIN4P1, NEUROD2, SEPTIN10P1, AC109829.2, ANKS1B, MTRNR2L5, RPL12P21, CHD9, MBNL1, CH507-9B2.5, HDAC11, RAD21, ECEL1P2,
SUGT1, AC090286.2, RPL32P31, AC007163.1, GCFC2, RPS15AP38, MOB2, PPP1R3D, TPRXL, ATP5MGL, MPHOSPH9, APIP, NPM1P13, CH17-184J24.1, EIF4EBP2, EFCAB14P1, RGL2, CEP295NL, BOLA1, ABO, DDX59, FAM110C, GUSBP3, OR6K1P, AL137860.1,
PCDHB11, PRDM9, AC091304.1, CTD-2031P19.4, RPL41P5, CLOCK, AC007365.4, KDM8, RIF1, MTCO1P24, PPP4R3A, RP11-497H16.7, AC006509.7, VEPH1, RP11-283C24.2, RP11-120J4.1, SHCBP1L, RPL5P3, PIWIL1, CCNT1, IGHVII-23-1, SACS, RP11-673C5.1, ZWINT, POM121L7P,
ALDOAP2, RPL5P8, RP11-157G21.2, RP11-567G24.1, BEX1, C3AR1, TSPAN19, ADTRP, RP11-941H19.1, USP9YP4, RP11-193E15.4, GFI1B, RP11-65E22.2, DDX20, HERC2P7, MTND2P24, PTPN2, ACAP2, RPL21P111, CH17-60O17.11, IGHVII-44-2D, VSX1, SUPT20H, ZNF280D, DMBX1,
ENDOV, BARX2, CPHL1P, DST, CD209, HMGB1P31, ZNF594, ADD3, C1orf210, CTD-2521M24.13, PDE4B, MCCC1, FBXO5, RP4-796I17.5, NLK, AC068657.2, DNAJC10, WHAMM, AC066615.1, MCM3AP, MYL12AP1, KANSL1, ZCCHC4, RP11-515E23.1, PBRM1
